Organism: Homo sapiens
Source: Enrichr library HuBMAP ASCT plus B augmented w RNAseq Coexpression
Set type: marker genes of a cell type
Resource: https://hubmapconsortium.github.io/ccf-asct-reporter/

Genes (101):
ADAMTS12, ADCY5, ADCYAP1R1, ADGRL2, ADGRL3, ANK2, ASTN1, ATP1A2, BOC, BRINP1, CACNA2D1, CADM3, CDH11, CDO1, CHRDL1, CLSTN2, CNTFR, COL11A1, CSRNP3, CTNND2, DCLK1, DENND2A, DOK5, DPYSL3, EDIL3,
EFS, FAT3, FBXL7, FREM1, FRZB, GAP43, GFRA1, GJA1, GPC6, GPRC5B, GUCY1A2, HEPH, HMGCLL1, ID4, IGFBP5, KCND2, KCNT2, KDR, LDB2, LRCH2, LRFN5, LRRC4C, LRRTM1, MAGEL2, MAP1B,
MAP6, MAPK10, MEGF10, MMP16, MPDZ, NES, NLGN4X, NPY1R, NTM, OPCML, PABPC5, PBX1, PCDH17, PCDH18, PCDH19, PCDHA6, PCDHB10, PCDHB15, PCDHB3, PCDHB4, PCDHB5, PDZRN3, PLP1, PLPPR4, PRICKLE2,
PTN, PTPRD, RASL12, RUNX1T1, SEMA5A, SEMA5B, SEMA6D, SFRP1, SHISA6, SLIT2, STMN2, SYNDIG1, SYT10, TCEAL7, TENM3, TENM4, THY1, TMEM132C, TMEM200C, TMEM47, TRIL, TRPC4, TSPAN11, UNC5D, VAT1L,
ZNF423

Gene list: Inh L1-2 Pvalb Cdk20 (id:277)
